Organism: Saccharomyces cerevisiae S288C
Source: Gene Ontology annotations
Aspect: biological process
Evidence codes: IBA biological aspect of ancestor

Genes annotated directly (1):
- GDA1 (guanosine diphosphatase): involved in, IBA

Further genes annotated to more specific terms (26):
- CDC19 (pyruvate kinase CDC19)
- EMI2 (putative glucokinase)
- ENO1 (phosphopyruvate hydratase ENO1)
- ENO2 (phosphopyruvate hydratase ENO2)
- ERR1 (phosphopyruvate hydratase ERR1)
- ERR2 (phosphopyruvate hydratase ERR2)
- ERR3 (phosphopyruvate hydratase ERR3)
- FBA1 (fructose-bisphosphate aldolase FBA1)
- FBP1 (fructose 1,6-bisphosphate 1-phosphatase)
- GLK1 (glucokinase)
- GPM1 (phosphoglycerate mutase GPM1)
- GPM2 (phosphoglycerate mutase family protein GPM2)
- GPM3 (phosphoglycerate mutase family protein GPM3)
- HXK1 (hexokinase 1)
- HXK2 (hexokinase 2)
- NGK1 (hexokinase)
- PFK1 (6-phosphofructokinase subunit alpha)
- PFK2 (6-phosphofructokinase subunit beta)
- PGI1 (glucose-6-phosphate isomerase)
- PGK1 (phosphoglycerate kinase)
- PYK2 (pyruvate kinase PYK2)
- TDH1 (glyceraldehyde-3-phosphate dehydrogenase (phosphorylating) TDH1)
- TDH2 (glyceraldehyde-3-phosphate dehydrogenase (phosphorylating) TDH2)
- TDH3 (glyceraldehyde-3-phosphate dehydrogenase (phosphorylating) TDH3)
- TPI1 (triose-phosphate isomerase TPI1)
- YND1 (apyrase)

GO term: nucleoside diphosphate catabolic process
The chemical reactions and pathways resulting in the breakdown of a nucleoside diphosphate, a compound consisting of a nucleobase linked to a deoxyribose or ribose sugar esterified with diphosphate on the sugar.
Identifier: GO:0009134
Synonyms: nucleoside diphosphate breakdown; nucleoside diphosphate catabolism; nucleoside diphosphate degradation
Parent terms: is a nucleoside diphosphate metabolic process; is a nucleoside phosphate catabolic process
Child terms with annotated genes: purine nucleoside diphosphate catabolic process (25); pyrimidine nucleoside diphosphate catabolic process (1); ribonucleoside diphosphate catabolic process (26)
